# abnormality of the parathyroid morphology

Organism: Homo sapiens
Source: Harmonizome dataset HPO Gene-Disease Associations
Set type: phenotype
Association: gene-phenotype associations by mapping disease genes to disease phenotypes
Measurement: association by data aggregation

A structural abnormality of the parathyroid gland. (Human Phenotype Ontology, HP_0011766)

Genes (10):
- SEMA3E (semaphorin 3E)
- IDH1 (isocitrate dehydrogenase (NADP(+)) 1)
- FLCN (folliculin)
- IDH2 (isocitrate dehydrogenase (NADP(+)) 2)
- NF1 (neurofibromin 1)
- CHD7 (chromodomain helicase DNA binding protein 7)
- CDC73 (cell division cycle 73)
- RET (ret proto-oncogene)
- TBX1 (T-box transcription factor 1)
- MEN1 (menin 1)

Link: http://compbio.charite.de/hpoweb/showterm?id=HP:0011766
